Organism: Rattus norvegicus
Source: miEAA, GO Annotations indirect mature

microRNAs (4):
- rno-miR-30a-5p
- rno-miR-30e-5p
- rno-miR-292-5p
- rno-miR-195-5p

microRNA set: astrocyte projection (GO:0097449)
